Organism: Aspergillus nidulans FGSC A4
Source: Gene Ontology annotations
Aspect: biological process
Evidence codes: IBA biological aspect of ancestor; IEA electronic annotation

Genes annotated directly (4):
- ANIA_07016 (AP-2 complex subunit alpha): involved in, IBA; IEA
- ANIA_05224 (ENTH domain protein): involved in, IBA; IEA
- ANIA_02050 (clathrin light chain CLC1): involved in, IBA
- ANIA_07741 (AP-2 complex subunit mu): involved in, IBA

Genes annotated directly: involved in, IEA (6):
acnA, ANIA_00673, ANIA_08065, ANIA_11104, aps2, myoA

Further genes annotated to more specific terms (1):
ANIA_08798

GO term: clathrin-dependent endocytosis
An endocytosis process that begins when material is taken up into clathrin-coated pits, which then pinch off to form clathrin-coated endocytic vesicles.
Identifier: GO:0072583
Synonyms: clathrin coated pit-dependent endocytosis; clathrin-mediated endocytosis; CME
Parent terms: is a receptor-mediated endocytosis
Child terms with annotated genes: clathrin coat disassembly (1)
